Organism: Homo sapiens
Source: ChEA3 tissue library, lymphatic
Content: genes co-expressed with the factor in samples of this tissue

Co-expressed genes (300):
PRAMENP, FAM81A, SMIM14, OR7E22P, DASS-397D15.4, RP11-119H12.4, IGLVVI-22-1, IGLV3-19, IGHV4-34, AK4P3, BCRP4, MYBL2, LINC03043, ASH2LP1, IGLV10-67, RP11-1134I14.6, WNT3, ALOX5, RP11-368J21.4, YBX2, CTD-2547E10.5, FCRL2, IGLVI-56, RP11-78F17.3, FCRL3,
PLEKHA2, WDR64, LRRIQ4, NSG1, TBC1D9, SCAMP5, MEX3B, NPBWR2, DHTKD1, RP11-421K23.1, MAJIN, RP11-379K17.5, SUMO1P1, FADS3, PSD2, RP11-561C5.7, LOC100421166, AC087350.1, ZFYVE9P2, RP11-91K8.4, OR13A1, RNGTT, RGS12, IGKV2OR2-10, RGS2,
BEND4, IGHV7-34-1, PPP1R17, CH17-232I21.1, OR1H1P, BNIP3P2, KBTBD6, RP11-517P14.7, RALGPS2, TRAF4, KCNK9, SEPTIN14P4, WARS1P1, IGLV11-55, SNRPCP3, CHL1, ABCA6, TIMELESS, MFHAS1, CENPVL1, RP11-141O19.1, SYCP2L, RP11-793I11.1, POM121L1P, ADM2,
CENPVL3, GM2A, GLRA3, SUMO2P19, BTK, TAAR6, OSBPL11, CRYM, CDCA7L, ZNF827, B3GAT1, RHOH, LL22NC03-23C6.12, CD79B, GALNT8, STRBP, PHEX, LL0XNC01-240C2.1, RPL34P17, MTCYBP21, ACADM, ZNF184, GPHA2, NUDT11, TLR10,
SLC25A47P1, IFT57, RP11-677M14.5, ZNF603P, QRSL1, DTX1, ZNF117, CD79A, OR2H2, RUBCNL, CTD-3093B17.2, BNIP3P11, RUFY3, C19orf84, HLA-DRB9, RP11-146E23.2, KLHL14, TUBB2B, EPS15L1, RPL39P36, CNR1, IGKV2OR2-7, IGKV2OR2-7D, EPHA10, ZNF251,
DKKL1, CTD-2547E10.3, ZNF804A, OR52N3P, RP11-359P18.7, UIMC1, CYFIP2, ANXA6, BNIP3P15, USP6NL, ZNF487, TMSB15A, MYO1E, RP11-1252D15.1, AK4P4, TLE1P1, CLDN23, LRRC14B, ZNF608, RP11-34P13.16, RP11-876N24.1, HDAC9, RP11-404K5.1, STIM2, CPAP,
CLECL1, TCEA1, RP11-242D8.3, OTUD1, ZNF860, BANK1, RP11-535M15.2, GTSF1, KHDRBS2, RP11-640N20.1, CHI3L2, CPXM1, SNN, CCDC42, MTSS1, VANGL2, ROR1, AC026954.6, APBB1IP, RP11-843B15.1, SMC1B, HSPD1P18, CUX2P1, BNIP3P17, IL12A,
SMARCB1, SRSF9P1, RP11-1281K21.3, FCRLA, RP11-15H7.2, MRGPRX4, DNMT3A, HSPA7, OPRL1, CTD-3057O21.1, KCNG2, ARHGAP24, GTF2IP9, IGHE, TMSB4XP6, IGKV1D-22, PACC1, RPS24P17, CYB561A3, IGKV2OR2-2, CLEC17A, CTC-260E6.9, CCND1, MSGN1, SNX29P2,
PDCL3P5, CXCR5, OR7E154P, ATG4C, HLA-DMB, BNIP3P41, CTD-3018O17.5, ZSCAN29, DENND5B, DOP1B, RP11-345J4.6, HNRNPDL, PLEKHG4B, RP11-811I15.1, HOMER2P1, CENPH, SP140, PRRT4, RP13-685P2.7, KRT18P17, TP53BP1, HDAC1, ABI1, DNAJA4, ZNF300,
CD83, DBIL5P, IGLV2-23, LYN, JAZF1, AC080125.1, GGTLC2, TBC1D1, IGLVI-68, PPFIBP2, ATP6V1G1P2, LGSN, FAM76B, SALL4P6, AF001550.9, ZGRF1, HLA-DRB7, POTEM, ZNF253, RP11-281P11.1, IER5, KBTBD8, LA16C-13E4.3, MTND5P1, MIOX,
SEL1L3, ZNF10, WASF5P, ZNF107, GLYATL1B, NCF1B, MTND6P21, BNIP3P6, FBXL14, HLA-DOB, HS2ST1, WNT16, AC114776.1, IGHVII-78-1, KCNA5, SMC6, SEPTIN7, SMARCD1, OSBPL10, HSPA6, MARCKSL1, GNAZ, RP5-831C21.1, PLEKHG1, RP11-57G22.1,
RPL7P50, DCLK2, SYK, RP9P, KYNUP3, UTP23, GTSF1L, OSBPL3, SEPTIN14P2, TREML4, ZKSCAN8P1, CTC-503J8.2, CTD-2509G16.3, ZNF726, E2F1, AJ239321.3, TENT5C, CTD-2012J19.2, MAGED4B, FCMR, FCRL5, RPL32P1, PI4KAP1, AC016629.7, C19orf18

Transcription factor: ZNF595 (zinc finger protein 595)
